# hypogonadotropic hypogonadism 11 with or without anosmia

Organism: Xenopus laevis
Source: Alliance of Genome Resources disease annotations
Evidence codes: IEA electronic annotation

A hypogonadotropic hypogonadism that has material basis in homozygous mutation in the TACR3 gene on chromosome 4q24.

Associated genes (2):
- tacr3.L (tachykinin receptor 3 L homeolog): implicated via orthology, IEA based on TACR3 (Hsa)
- tacr3.S (tachykinin receptor 3 S homeolog): implicated via orthology, IEA based on TACR3 (Hsa)

Identifier: DOID:0090071
Synonyms: HH11; TACR3-related condition
Parent terms: is a autosomal recessive disease; is a hypogonadotropic hypogonadism; is a Olfaction Disorders
